GO Biological Process Annotations 2025
Organism: Homo sapiens
Source: Harmonizome
curated annotations of genes with biological processes

SLC36A4, SLC38A2, SLC6A20 (proline import across plasma membrane)
CCL2, CD99, F11R, ITGAL, XG (T cell extravasation; The migration of a T cell from the blood vessels into the surrounding tissue. (Gene Ontology, GO_0072683))
GPNMB, NMBR (sneeze reflex)
DICER1, RNF10, SKI (regulation of Schwann cell proliferation; Any process that modulates the frequency or rate of multiplication or reproduction of Schwann cells, resulting in the expansion of their population. Schwann cells are a type of glial cell in the peripheral nervous system. (Gene Ontology, GO_0010624))
PRMT1, PRMT5, PRMT7, PRMT8 (peptidyl-arginine modification; The modification of peptidyl-arginine. (Gene Ontology, GO_0018195))
AURKA, CEBPB, IL6 (liver regeneration; The regrowth of lost or destroyed liver. (Gene Ontology, GO_0097421))
APOC1, LDLR, SCARB1 (regulation of phosphatidylcholine catabolic process; Any process that modulates the rate, frequency or extent of phosphatidylcholine catabolism. Phosphatidylcholine catabolic processes are the chemical reactions and pathways resulting in the breakdown of phosphatidylcholines, any of a class of glycerophospholipids in which the phosphatidyl group is esterified to the hydroxyl group of choline. (Gene Ontology, GO_0010899))
ABCC5 (cGMP transport)
ABCA2, APOE, PLA2G10, SHH, SREBF2 (negative regulation of cholesterol efflux; Any process that decreases the frequency, rate or extent of cholesterol efflux. Cholesterol efflux is the directed movement of cholesterol, cholest-5-en-3-beta-ol, out of a cell or organelle. (Gene Ontology, GO_0090370))
HNF1B, SEC61A1 (pronephric nephron development)
ATP13A2, SLC18B1, TAF7 (spermine transport; The directed movement of spermine, N,N-bis(3-aminopropyl)-1,4-diaminobutane, a polyamine formed by the transfer of a propylamine group from decarboxylated S-adenosylmethionine to spermidine, into, out of or within a cell, or between cells, by means of some agent such as a transporter or pore. (Gene Ontology, GO_0000296))
LRRK2, VPS35 (negative regulation of vacuolar transport; Any process that stops, prevents or reduces the frequency, rate or extent of vacuolar transport. (Gene Ontology, GO_1903336))
FFAR4 (negative regulation of somatostatin secretion)
APOE, CLU, SORL1 (regulation of neurofibrillary tangle assembly; Any process that modulates the frequency, rate or extent of neurofibrillary tangle assembly. (Gene Ontology, GO_1902996))
DAPL1, DNPEP, HABP4, SERBP1 (ribosome hibernation)
LRRK2, NPHP3, PPP3CA, PRKX, SOX4, WNT7B (kidney morphogenesis; Morphogenesis of a kidney. A kidney is an organ that filters the blood and excretes the end products of body metabolism in the form of urine. (Gene Ontology, GO_0060993))
CCDC154, IGF1, PHOSPHO1 (bone mineralization involved in bone maturation; The deposition of hydroxyapatite, involved in the progression of the skeleton from its formation to its mature state. (Gene Ontology, GO_0035630))
CHMP6 (ESCRT complex assembly)
CCL19, CCL21, CCR7, CRTAM, SCRIB, SNX27 (establishment of lymphocyte polarity; The directed orientation of lymphocyte signaling molecules and associated membrane rafts towards a chemokine gradient or a contact point with an appropriate activating cell. (Gene Ontology, GO_0001767))
FOXP2 (caudate nucleus development; The progression of the caudate nucleus over time from its initial formation until its mature state. The caudate nucleus is the C-shaped structures of the striatum containing input neurons involved with control of voluntary movement in the brain. (Gene Ontology, GO_0021757))
RNF207, TBX2 (regulation of heart looping; Any process that modulates the frequency, rate or extent of heart looping. (Gene Ontology, GO_1901207))
RYK, WNT5A (regulation of cell proliferation in midbrain)
DGUOK (guanosine metabolic process; The chemical reactions and pathways involving guanine, guanine riboside, a nucleoside with a wide species distribution. (Gene Ontology, GO_0008617))
MFSD2A (regulation of phosphatidylethanolamine metabolic process)
EDEM2, EDEM3, MAN1A1 (ubiquitin-dependent glycoprotein ERAD pathway)
ALOX12B (positive regulation of mucus secretion; Any process that activates or increases the frequency, rate or extent of the regulated release of mucus from a cell or a tissue. (Gene Ontology, GO_0070257))
CSF1, CSRP1, IL12A, IL12B, LILRB1 (regulation of mononuclear cell proliferation; Any process that modulates the frequency, rate or extent of mononuclear cell proliferation. (Gene Ontology, GO_0032944))
SLC12A6 (hypotonic salinity response; Any process that results in a change in state or activity of a cell or an organism (in terms of movement, secretion, enzyme production, gene expression, etc.) as a result of detection of, or exposure to, a decrease in the concentration of salt (particularly but not exclusively sodium and chloride ions) in the environment. (Gene Ontology, GO_0042539))
GBA1 (positive regulation of neuronal action potential)
MACROD1, MACROD2, OARD1 (peptidyl-glutamate ADP-deribosylation)
